3-dehydrosphinganine reductase activity
Danio rerio, Gene Ontology annotations

Catalysis of the reaction: NADP+ + sphinganine = 3-dehydrosphinganine + H+ + NADPH.

Identifier: GO:0047560
Parent terms: is a oxidoreductase activity, acting on the CH-OH group of donors, NAD or NADP as acceptor
Aspect: molecular function
Evidence codes: IEA electronic annotation

Genes annotated directly (1):
- kdsr (3-ketodihydrosphingosine reductase): enables, IEA
